LST1 (Homo sapiens): relations recorded in curated interaction databases

LST1 interacts with CACTIN (BIND/IntAct) [PMID 14667819]; CTBP2 (BioGRID) [PMID 30585266]; CUL4A (BioGRID) [PMID 30945288]; G2E3 (BIND/IntAct/HPRD) [PMID 14667819]; PRKCB (HPRD) [PMID 15090600]; RIGI (BioGRID) [PMID 32513696].